Organism: Homo sapiens
Source: miEAA, TAM Function precursor

microRNAs (2):
hsa-mir-20a, hsa-mir-17

microRNA set: Muscle Regeneration
